# mmu-let-7i-5p (part 1 of 2)

Organism: Mus musculus
Source: DIANA-TarBase v9

Targets supported by HITS-CLIP (6286):
Dlgap4, Fam204a, Sh3kbp1, Ncoa1, Abhd13, Pgcka1, Prdx2, Ormdl1, Serpinb9, Etf1, Vps53, Idh3b, Itga5, Eloc, Slc7a4, Tia1, Appl2, B4gat1, Myo1f, Dpf2, Sdr39u1, Ccdc186, Ptdss1, Ppp2r5d, Slc30a7,
Ywhaz, Rnf167, Pianp, Zfp60, Trp53bp1, Fbh1, Pcf11, Usp18, Fancd2, Cbfa2t3, Akr1b8, Ankrd13c, Tbl1x, Fbxo33, Wasf1, Tnik, Zc3h7a, Tysnd1, Lims1, Tram2, Rundc1, Reps1, Slc26a1, Mtdh, Sdhaf2,
Arhgef1, Supt16, Kxd1, Csnk2a1, Pfkfb3, Polr2b, Dync1h1, Hs6st1, Lbr, Sbno2, Atad2b, Wbp2, Itpkc, Tmem41a, Kdm5b, Aox3, Gsr, Ints7, Prmt1, Eppk1, Tmem205, Ippk, Spg11, Hba-a2, Nudcd3,
Mims1, Galnt2, Arl4d, Tsc22d3, Bclaf1, Kidins220, Ndufb7, Nav1, Exosc8, Ppp1r10, Tbl3, Map7d1, Stard4, Pcif1, Gpc4, Stat4, Arhgap45, Exoc4, Atf3, Slc71a2, Cyth4, Zdhhc16, Gm20517, Rdx, Sesn3,
Ipo8, E2f2, Bud23, Mospd3, Rap1gds1, Snx10, Zfp445, Vps39, Sec23ip, Dnajc2, Mdm2, Sec16b, Cers2, Arl5a, Cdk14, Trip4, Atp5mc3, Mtss1, Suox, Mgam, Gfi1, Ahctf1, Ago4, Phf1, Gc,
Atl2, Faf1, Actn4, Zbtb35, Lipe, Larp4, Gpr132, Cisd2, Prr12, Slc4a7, Piwil2, Ascc3, Mxd1, Itk, Gja4, Tubb5, Lactb, Eml6, Kcnb1, Med12, Dclk1, Alpk1, Mettl1, Pcp4l1, Exog,
Naa35, AU022252, Psmd3, Ccpg1, Peg10, Rb1cc1, Milr1, Ncor1, Uqcrc2, Glrx2, Ush1g, Sucnr1, E2f5, Bcl6, Cdhr5, Pclaf, Timm8b, Mpp2, Dhx15, Usp5, Tcf7, Shb, Ifit2, Atp2b3, Psme2b,
Slamf7, Csnk2a2, Fgf13, Rhbdd1, Cep85l, Arpc4, Acsl5, Pigv, Med20, Il2ra, Rbm6, Tpi1, Syn1, Lman2, Pmepa1, Ttc17, Crtam, Gpt, Hmga1, Sord, Gm20503, Trappc1, Pde4d, Pak2, Flrt2,
Dnajc14, Bbc3, Trmt1l, Egln3, Rdh10, Mcm8, Tfr2, Mkln1, Serpinc1, Fis1, H2ac20, Cxcl1, Crip1, Vsir, Pik3c2a, Rbbp4, Nop10, Rtn1, Ccdc50, Gpr157, Cluh, Gopc, Rnf10, Tlr8, Acbd5,
Tiparp, Kbtbd4, Clock, Rab32, Wtap, Skap2, Zfp280c, Smg7, Slc50a1, Trappc9, Dpm2, G3bp2, Bend3, Cacng4, Ireb2, Ppp6r2, Vps52, Rtn4rl1, Rtl6, Rnf152, Isg20l2, Ewsr1, Vdac2, Hycc1, St6gal1,
Pex12, Tgds, Rb1, Pggt1b, Tm6sf1, Lamp5, Slc12a6, Actg2, Ncoa3, N4bp2l2, Tnfaip8, Tox4, Ttc39c, Zfp160, Scaf11, Cdc27, Gata6, Cdk16, Casz1, Ubxn8, Pgm2, Lbhd1, Ppil4, Nbas, Shc4,
Gimap8, Tmbim4, Ms4a6b, Ces3b, Trip12, Atp10a, Wdr59, Crebrf, Camk2a, Shmt2, Ube2k, Crbn, Ckap5, Lmbrd2, Psma6, Mtarc1, Mterf2, Clic1, Atxn7l3b, Abl2, Helz2, Wdtc1, Hdc, Med19, Mitf,
Rsf1, Pex14, Fbxo42, Tnfrsf11a, Tmem170, Scamp5, Pck2, Atl1, Cramp1, Gpm6b, Rad54l2, Trim34a, Nup88, S100a11, Rnf20, Utp11, Tecr, Stk35, Pias4, Kdm4b, Mrps35, Mdn1, Cnot9, Slc38a12, Atp2b2,
Bltp2, Foxk2, Anln, Lrch4, Colq, Gfus, Neurl1b, Magi3, Unc45a, Scrt1, Nono, Ric8b, Psma1, Uspl1, Cox16, Ddx5, Jrkl, Ddx24, Pbld2, Mtmr4, Slc7a8, Slc7a6, Kdm5a, Mtmr6, Gm49510,
Pak6, Klhl21, Nars2, Wipi1, Fndc3a, Zfp275, Klhdc8a, Nbeal2, Dnaaf9, Srpk2, Poglut1, Dynlt3, Dnajb11, Ndufs1, Wdr43, Srxn1, Atxn1l, Aatk, Ocln, Dusp16, Pecam1, Wac, Dpyd, Fbxo38, Mrpl50,
Scd1, Ubap2l, B230219D22Rik, Fras1, Inpp5d, Pym1, Taf4b, Srd5a3, Sp100, Fyb1, Sptb, Vta1, Uba2, Ahr, Fcgr3, Spop, Dennd4c, Gabrg2, Sf3b2, Gpr26, Crem, Cebpd, Cct7, Fignl1, Tjp2,
Tiam1, Prim1, Hnrnpk, Adora1, Arhgap4, Morc3, Sack1d, Gbp2, Epha6, 9430015G10Rik, Mogs, Errfi1, Rinl, Pafah1b1, Fars2, Pglyrp2, Abhd2, Dram2, Il2rb, Tns3, Bicra, Thsd7a, B4galt6, Cacybp, Dipk1a,
Shroom2, S1pr2, Wiz, Gria2, Zfp664, Add3, Blmh, Cog7, Wdr70, Rhbdl3, Orc4, Wdr26, Rgs7bp, Dcaf15, Limd1, Dennd11, Srpra, Pmp22, Agfg1, Dcaf8, Tln2, Sh3glb1, Stat6, Ubl3, Selenoi,
Mvp, Ralgps2, Uhrf2, Rgl1, Stab2, Rfx3, Bbx, Hspa2, Dpysl5, Zftraf1, Stn1, Arhgap35, Snx33, Agtrap, Ddi2, Cabin1, Dpp6, Palld, Zfp689, Insig2, Ece1, Taf2, Knop1, Rpa3, Polr3b,
Lrrc28, Scd2, Smad7, Pla2r1, Scn9a, Slc44a1, Pals1, Scai, Ppp4c, Pitrm1, 4833420G17Rik, Atf6, Med1, Kif1b, Ces1g, Rora, Cept1, Gpd1, Itpripl2, Fam32a, Rbpms2, Atp2c1, Cul3, H2az2, Txlna,
Rnf5, Ankrd17, Rab3a, Mlec, Btbd10, Fxr1, Ulk2, Slc6a6, Plxna1, Edem3, Sod1, Herc3, Zfand5, Rnf168, Flna, Ddias, Cmah, Irf4, Sash3, Trappc12, Cebpz, Phyhd1, Apool, Shprh, Adarb1,
Plaat3, Uxs1, Naf1, Topbp1, Lpp, Rab5if, Zfp830, Ncf4, Myo5a, Senp5, Map3k2, Tmc7, Vps26b, Pik3ca, Gbp4, Pecr, Slco2a1, Alad, Pold2, Mrpl10, Jarid2, Trp53bp2, Cdc73, Faim2, Lhfpl2,
Plekha8, Chd9, Kbtbd8, Eef1akmt2, Slc2a1, Atxn2l, Vrk3, Jmjd6, Bicc1, Xrcc6, Ppp1r16b, Adh4, Rabgap1, Mapt, Tet2, Plk4, Stip1, Ankrd52, Ptrh2, Ccn2, Zfp934, Mrpl44, Mrtfa, Traf3ip3, Alg14,
Dynlrb1, Gmppb, Grhpr, Poc1a, Tmem154, Ocrl, Bdp1, Mynn, Nmrk1, Dlg4, Lypla2, Paqr9, Marchf8, Mrpl4, AI597479, Tppp3, Dnajc30, Prrc2a, Rnf181, Sun1, Atosb, Mrpl33, Nbn, Pik3r5, Etv5,
Prpf38b, Zic2, Zmym1, Cab39, Smpd3, Slc9a9, Phtf1, Flot2, Rab21, Kctd21, Tmsb10, Tmem60, Rfk, Zfp329, Efna5, Sgms2, Arid2, Cox5b-ps, Rab33b, Ctsc, Mrpl21, Galnt4, Isca2, Cps1, Tmed4,
Ttc39b, Gpr146, Ptpn4, Grik2, Gstz1, Cltb, Prep, Cerk, Zbtb33, Evi2a, Mfsd12, Hykk, Myo1b, Golph3, Il27ra, Rps6kb2, Cyp2d10, Bach2, Pbx2, Mcl1, Epb41l4b, Gria1, Lonrf3, Dennd5a, Cd68,
Ddx54, Nrn1, Cdkn2aip, Cactin, Zfp768, Klf12, Abcb4, Arl5b, Abcg2, Rab31, Cdc40, Neil1, Asf1b, Rgp1, Zfp592, Mafg, Gclc, Bsg, Smarce1, Slc25a44, Marcksl1, Cntf, Serpina1b, Cd200, Synj1,
Enox2, Pzp2, Trim28, Cplane1, Rdh16f1, Atad5, Sypl1, Mrs2, Dennd6a, 9930111J21Rik1, Ing4, Pidd1, Abhd15, Abl1, Galk2, Pfdn2, Ctnnd2, Psma7, Ces1f, Trerf1, Ppp6r3, S100pbp, Stil, Serpinb6a, Akap9,
Flt1, Rbm14, Ryr2, Map2k3, Purb, Pdzd2, Cep192, Fbxl3, Gosr1, Fry, Stxbp1, Tom1l2, Prps1l3, Il10ra, Etv3, Rrbp1, Ube2v2, Il1rap, Nup155, Cyba, Dpy19l4, H6pd, Id3, Traf3ip2, Chl1,
Lcp1, Inpp5a, Pik3cd, Adgrl2, Hsp90ab1, Plekha5, Pdpr, Cbx6, Eif4b, Steep1, Mast4, Gabbr2, Exoc8, Ust, Fam171a1, Acvr1c, Ubash3a, F11r, Acad8, Smc5, Arhgef5, Btla, Pnisr, Qprt, Slc19a1,
Speg, Actr10, Nfe2l1, Zfp871, Tpst2, Xab2, Mn1, Jagn1, Nfat5, Nhlh2, Kmt2a, Camta1, Aox1, Gpc1, Esd, Arhgap12, Inhca, Kdr, Nmt1, Nsg2, Eif4ebp2, Heg1, Ndrg2, Raph1, Ngly1,
Mrpl40, Kifbp, Celf1, Lpcat3, Ptpn3, Zbtb43, Ppm1d, Sap30, Prkcq, Rgs16, Apcdd1, Abcg3, Ugp2, Stambp, Dock10, Kng1, Hinfp, Snrpb, Kmt5c, Tpmt, Sema4g, Ptpn12, Cep57, Chuk, Msrb1,
Lcn2, Tbck, Ppp1cb, Phf19, Tut4, Cep295, Skil, Hycc2, Zdhhc15, Hivep3, Bphl, Sla, Sox6, Otud4, Rbm15b, mt-Co1, Arl2, Szrd1, 1700066M21Rik, Gucd1, Etnppl, Matcap1, H2-Ob, Pigu, Spint2,
Ppp4r3a, Zcchc24, Cacfd1, Slc17a7, Nrros, Dpp7, Aqp1, Cox14, Zfp683, Gramd1b, Slc16a5, Sos1, Alcam, Dcp1a, Ppt2, Apeh, Trib1, Rnf123, Cyp11a1, Sqstm1, Plagl1, Ubfd1, Ifi44, Calm2, Syne2,
Wbp11, Trrap, Frmd6, Dctpp1, Vps50, Agap2, Abca1, Sacm1l, Trim26, Creb5, Zcchc2, Pdcd11, Cdk17, Wdr18, Cog3, Slfn5, Arhgap10, Ca2, Zfp36l1, Nsd3, Adam10, Ptar1, Smarcal1, Tlk1, Kat5,
Casp6, Klhl24, Slc1a2, Plaur, Ppp1r7, Rnasel, Mgrn1, Sdc2, Ilf3, Dhcr24, Scaf1, Erg28, Kat7, Trpm3, Palb2, Grb14, Gtf2f1, Serpinf2, Aldoart1, Rab11fip1, Vps13d, Sarnp, Gpalpp1, Sltm, Il33,
Enc1, Abhd18, Slitrk3, Dnajb1, Habp4, Spag9, Ktn1, Dnajc7, Pten, Shc1, Zfp598, Gfod1, Phf13, Pcnx3, Riok2, Slc43a3, Chd2, Pfkm, Atxn7, Lsm2, Pcdh19, Iftap, Trim56, Bkgd, Pa2g4,
Nup54, Zfp710, Pttg1ip, Cend1, Arfgef1, Lcp2, Mrpl13, Zbtb1, Slc23a1, Cd3d, Top1, Cnppd1, Ube2e3, Mef2c, Mical3, Plk1, Lrpprc, Sec23b, Rcor1, Idua, Plp1, Bgn, Fam131b, Tcn2, Scimp,
Ankrd28, A430033K04Rik, P3h4, Pla2g15, Clip1, Mindy2, Mat2a, H2-Q4, N4bp2, Agmo, Ipcef1, Bcl11b, Nlrc3, Sardh, Kdm5c, Cltc, Ptgds, Ogt, Hyou1, Abr, Clk4, Vps28, Yipf1, Aagab, Cs,
Haus6, Dna2, Ube4b, Bbox1, Insr, Nme6, Eif1b, Tlr3, Acly, Stim1, Snx30, H3c1, Cyb5r4, Gemin5, Myo9b, Zdhhc7, Birc3, Smarcc2, Strn3, Nisch, Itgav, Limk2, Xpr1, Dgka, Zcchc3,
Alkbh8, Syt3, Rassf2, Inf2, E2f8, Dgkz, Nsun5, Tlr7, Socs1, Rbm27, Ark2c, Mapkap1, Brcc3, Marchf6, Egfl7, Gba2, Prkcb, Ubr5, Eif2b4, Hipk2, Ly75, Vps18, Trp53, Adamts15, Rel,
Siral2, Os9, Zmym4, Ggt7, Slc25a13, Lrp1, Ints6l, Ssr1, Pla2g12a, Kcnk5, Gpr137b, Abhd5, Phkg2, Mapk1ip1l, Kdm3b, Grn, Igfals, Dpy19l1, Xrcc5, Pcdh1, Agpat3, Hdac4, Atxn7l2, Med14, Rnf220,
Cap1, Sidt2, Cops5, Spryd3, Dusp11, Usp24, Zfp524, Rnf217, Ccdc88a, Fkbp9, Vhl, Csnk1g2, Csk, Nfe2l2, Tmem192, Klc1, Npm1, Phb2, Lbh, Phf6, Poldip2, Scrib, Arglu1, Vdac1, Stxbp5,
Erbb4, Bud13, Ndc1, Plxnb2, Stk39, Zfp933, Zfp521, Sp2, Hnrnpu, Irak3, Aldh1l1, Sema4a, Cog1, Chst1, Malsu1, Mcm3, Ifitm2, Adk, Khnyn, Hps4, Syk, Ubac2, Dock6, Mtmr9, Pou2f2,
Ankrd44, Tbl2, Atp1b3, Aldoc, Sec24a, Bcat2, Man1a, Chfr, Itga6, Ccdc80, Ube2a, Ncs1, Acvr2a, Plec, Lsm3, Kdm7a, Erbin, Gulo, Prkar2a, Zfp652, Unc13a, Chd8, Ggnbp2, Chp1, Socs5,
Crat, Pdcl3, Arg1, Atox1, Elovl2, Usp37, Mtmr12, Ndfip2, Clk1, Brd4, Fpgt, Apc, 2810459M11Rik, Eed, Cyria, Polr3e, Ppp2r2a, Pafah1b2, Edrf1, Slc35a1, Simc1, Mapre3, Ehd3, Dlst, Gpt2,
Acaa1b, Gdpgp1, Dnaja3, Nat8f1, Ndfip1, Mthfsd, Tcaim, Cd3e, Psme3, Ctnna1, Hps3, Ccr2, Tuba4a, Cdc25b, Dhrs7l, Trnp1, Txnrd2, Mrpl22, Rhobtb1, Slc48a1, Acbd3, Islr, Lysmd3, Plpp3, Dhx35,
Il22ra1, Ssh2, Iqgap2, Unc80, Bche, Krabd3, Slc19a2, Psmc4, Klf15, Unc119b, Ska2, Abi1, Arhgap32, Golim4, Mtch1, Castor1, Rhob, Cntrl, Acat1, Fbxo11, Ptprd, Pja2, Paqr7, Pofut1, Bckdhb,
Mlst8, Blzf1, Hapln1, Smpdl3a, Hmbs, Skic2, Patj, Polr3d, Pdcd6ip, Ror1, Sfpq, Usp8, Pds5b, Orc3, Taf5, Fbxl5, Vcl, Ide, Ctbs, Mtbp, Gfm2, Mark4, Mrps24, Fzd3, C8a,
Zfp512, Kif13b, Dennd4b, Glod4, Bace1, Slc4a4, Mtmr14, Cadm3, Chgb, Nipal1, Zcchc14, Fxyd5, Rab11fip3, Cxxc5, Vegfa, Mcm4, Asxl1, Clptm1, Hsph1, Rprd2, Aldh1a7, Irf9, Trim33, Serpina10, Eif4e,
D630045J12Rik, Magt1, Tgfbr1, Wasf2, Ltb, Vps13a, Arhgap23, Rlf, Cpd, Dennd4a, Klc4, Dio2, Padi3, Stim2, Fnip2, Map4k4, Fam53c, Skp2, Ank3, Diaph2, Basp1, Ptbp2, Apc2, Dnajc1, Tsn,
Pgrmc1, Scara5, Camk4, Mgat4a, Tsen34, Ywhae, Sec24b, F12, Mepce, Gbp7, Akr1d1, Klf9, Reep6, P4hb, Slc49a4, Xpa, Mmd, Zfp281, Thap4, Fam120c, Mroh1, Srm, Ddhd1, Atp13a3, Prodh,
Ccny, Eml4, Arid1b, Npc2, Mapkapk2, Clcf1, Tmem39a, Zfp523, Esrp2, Cadm2, Mvd, Ttk, Ythdf3, Mprip, Fgd3, Xdh, Dok2, Gpatch1, Bap1, Ptcd3, Plch2, Larp4b, Gpr174, Rbbp8, Cers5,
Zfp280d, Ankib1, Lamp1, Rnf113a1, Gpm6a, Ice2, Snx1, Tcf20, Lancl1, Il7r, Garre1, Etl4, Ehmt2, Lins1, Ppp1r2, Ubap1, Sla2, Ccnl1, Trib3, Myo1g, Coil, Tasor2, Fnbp4, Rac1, Filip1l,
Capg, Kras, Rangap1, Ugt2b34, Gbp5, Spg21, Mga, Gclm, Fam135a, Noc2l, Mtfr1l, Rhot2, Gse1, Nt5dc1, Smc4, Gnai2, Acot7, Parp4, Ralgapa1, Clspn, Dock11, Crnkl1, Creg1, Wdhd1, Kif24,
Gstm1, Mfsd8, Trmt10c, Lrp8, Tnrc6a, Slc38a9, 9930012K11Rik, Man2b1, Prmt7, Cdk2ap2, Nfil3, Mta3, Ppp2r5e, Papolg, Nol4l, Egfr, Smad9, Donson, Apba1, Map7, H3f3b, Mtus2, Ppp2r1a, Sgk3, Myo9a,
Rps6kb1, Mavs, Mbnl3, Amz2, Armcx2, Lamc1, Ss18, Vav1, Dusp7, Ipo7, Rasgrp3, Tmem156, Oma1, Apobr, Pus10, Dhcr7, Iffo2, Klhl20, Apobec3, Pom121, Slc43a2, Rgl2, Naa10, Tor2a, Serpina1a,
Ces1e, Afmid, Kif11, Adamtsl3, Pxmp4, Pik3ap1, Pogz, Mpeg1, Rad51c, Ccnl2, Brd2, Cdc6, Gbe1, Utp20, Tgif2, Urb2, Slc35a5, Aggf1, Ddx41, Dmgdh, Armc8, Abat, Apex1, Csnk2b, Cct2,
Nr2f2, Proc, Sf3b4, Eif3i, Klhl42, Fyn, Tmed9, Farp1, Rxrb, Hcn1, Klhdc1, Map3k1, Pik3c2b, Retreg2, Harbi1, Abcc5, Myo1c, Afg1l, Mknk2, Cacna2d1, Anxa11, Tmem161b, Gfap, Tm6sf2, Numa1,
Gpr108, Creb3l3, Zfp7, Ankra2, Egln2, Suz12, Setd4, Orc5, Letmd1, Madd, Rarb, Stard5, Cdr2, Usp4, Pfas, Dars1, Dap, Dnai1, Emc1, Atn1, Slc9a6, Crip2, Ifnar2, Pcbp2, Cd40lg,
Fkbp1b, Sgta, Rasgrf2, Mmp11, Niban2, Ptpn5, Scn8a, Pdcd7, Nubp1, Pld3, P2ry2, Gyg1, Cog6, Flnb, Nfkb1, Sdhaf3, Lifr, Sec22b, Ano6, Slc25a16, Hpgd, Tti1, Cops4, Smad6, Nme2,
Pcca, Alox5ap, Dop1a, Sec63, Gchfr, Tmed7, Cnot7, Glo1, Apoc4, Kif22, E2f6, Efr3a, Bysl, Tmem214, Ccr7, Tceal6, Rab18, Pcdh9, Ptpn9, Lair1, Aars1, Eogt, Ube2g1, Sptbn1, Brip1,
Glul, Rsad2, Rlim, Dcaf11, Epb41l5, Lyn, Rab8b, Kpna1, Lef1, Bola1, Eif3e, Lratd2, Qser1, Il6st, Bltp3b, Slc7a1, Tasor, Atg2a, Aldh2, Gpn2, Racgap1, Rps6ka3, Csrnp2, Yap1, Nol9,
Pkn1, Slc35g1, Acot11, Gask1a, Ulk1, C3, Ado, Srsf2, Kctd5, Tbce, Ndufa3, Kbtbd11, Dctn4, Abtb2, Atp6v1a, Dapk3, Slc6a8, Serpine1, Btd, Nuak2, Galnt1, R3hdm1, Eif3m, Sptlc1, Ttc36,
Chkb, Eif2b3, Ormdl2, Pbx1, Chrac1, Arfip2, Slc26a2, Mkrn2, Ppp1r3d, Zfp236, Zfp512b, Mapk8, Flad1, Ces3a, Mospd2, Pitpna, Samd4b, Mettl4, Arid3a, Dnmbp, Itm2c, Fgf1, Rprd1a, Brpf1, Mapk8ip3,
Prkacb, Fcgrt, Pvr, Slc35c1, Ssbp2, 9930111J21Rik2, Agl, Itih5, Lats1, Net1, Adrb3, Dclre1c, Gramd4, Slc35e2, C330018D20Rik, Tmem179b, Arl6ip5, Odf2l, Atxn1, Lpl, Usp2, Usp15, Hnrnph3, Kcnc4, Rdh11,
Ern1, P3h1, Pink1, Gstp3, Grk3, Nfx1, Dpagt1, Ankrd9, Terf2, Elovl4, Serpina3n, Rabep1, Rp9, Kpna4, Mgll, Cmpk1, Tmem176b, Naa16, Tgfbr3, Emp1, Slc39a14, Iigp1, Anp32a, Emsy, Cfh,
Zbtb7a, Cdc45, Dcun1d1, Rps19bp1, Hspg2, Arl14ep, Srebf1, Oxr1, Slco1a4, Lpgat1, Lcmt1, Zc3h6, Smcr8, Acer2, Arid5b, Usp31, Ang, Cd52, Ncoa2, Tubgcp5, Nopchap1, Dagla, Psmd5, Dhrs3, B3galt4,
Ccz1, Ccdc6, Lypla1, Prmt2ip, Anxa5, Slc25a43, Jmjd7, Cyfip2, Sc5d, Gm7694, Slc35d2, Galnt12, Ccdc14, Ap3b1, Gpcpd1, Cspp1, Pdzk1, Eif3k, Cbr1, Csf1, Prdx5, Dock4, Fastkd1, Cops7a, Cyp1b1,
Srp72, Hspa5, Ergic2, Jak1, Rigi, Lasp1, Metap1, Dhrs7, Uprt, Tacc2, Calu, Yod1, Adam8, Cct8, Ss18l2, Kdm1a, Zmym6, Herc2, Dzip3, Pik3c3, Alg8, Pibf1, Rere, Plbd2, Fam135b,
Esrrg, Phka1, Gng5c, Msl1, Ppp1r3b, Psmb7, Tshz1, Rbm12, Oas3, Ppp2r2d, Angptl4, Zc3h14, Saa2, Tubb4b, Asic1, Slc39a4, Stat1, Adnp2, Tnfsf8, Scmh1, Lonp2, Ube3b, Stc1, Xpo1, Kdm2b,
Cct5, Proz, Cc2d1a, Stk38, Cables2, Mapk9, Osbpl1a, Hsd3b2, Tmem184b, Mfhas1, Dpysl2, Abca3, Ccna2, Pikfyve, Yipf2, Ark2n, Kifap3, Calcrl, Mindy1, Bcl9, Erlin1, Sgo2a, Hpca, Adam19, Elf1,
Lars2, Cyp51, Cyb5rl, Trap1, 5031439G07Rik, Sod2, Pdxdc1, Cdc5l, Plod1, Phactr2, Atp6v1c1, Rab5b, Slc27a5, Dapk1, Xpo7, Prpf8, Ptprc, Tnfrsf10b, Capn5, Atf4, Mtfr1, Parvg, Samsn1, Gimap3, Mob3b,
Pnpt1, Psmd6, Zdhhc9, Nploc4, Cbfb, Hnrnpll, Nup153, B2m, Tpcn1, Rpusd3, Fndc3b, Jph1, Actr1b, Dnajc22, Ssb, Foxj2, Dip2a, Pi4kb, Fam169b, Rnf139, Dpp4, Lsg1, Rpl35rt, C1qtnf1, Txndc11,
Nwd2, Dpm1, Tmem69, Bsn, Fbxo28, Atg10, Nfix, Sin3b, Irs2, Lfng, Ltv1, Txn2, Pigm, Plxnc1, Nr5a2, Smc1a, E2f3, Cars1, Mrfap1, Shq1, Cyp2c70, Abcd3, Fam222b, Fads2, Chic2,
Mroh8, Slc39a6, Tnfrsf26, Xylb, Mttp, Ankzf1, Tmem178b, Dnmt3a, Smc2, Bcl2a1d, Mpp1, Rtf1, Mindy3, Fam216a, Ago1, Plod2, Stk26, Sgms1, Cmas, Il24, Knl1, Satb1, Zfp942, Ppp4r3b, Srrm1,
Hnrnpa2b1, Tnfaip8l2, Gsk3a, Pip4p2, Cd24a, Ap3d1, Gnpda1, Uso1, Pex11a, Trim27, Osbpl3, Pcgf3, Ccnd2, Trappc5, Hspd1, Sertad2, Xkr6, Zup1, Senp7, Fmn1, Pet100, Nfyb, Pip4p1, Jak2, Lrig2,
Epm2aip1, Ip6k1, Ncapd2, Zbtb11, Igsf9, Hnrnpl, Ikzf3, Ufd1, Agpat1, Phf2, Csnk1g1, Hao1, Mical1, Gstt3, Nfatc2ip, Fbxo45, Magi1, Pcsk7, Qdpr, Bbs5, Ppara, Ints2, Fth1, Nedd4, Trhde,
Nod1, Maf1, Lmtk2, Vasp, Galc, Notch1, Slc9a2, Atmin, Ccdc141, Eif2s3x, Mosmo, Igdcc4, Tubd1, Gtse1, Ccnf, Nfrkb, Dop1b, Kat6a, Ptprz1, Tceanc2, Fkbp15, Stab1, Sacs, Trmt6, Tm9sf4,
Zfp516, Tmem229b, Ifngr2, Cks2, Sos2, Tspan32, Sppl3, Ccdc174, Smpd4, Inpp4a, Akr1c20, Dstn, Trappc10, Tet3, Polr2i, B3galt1, Plekhg3, Chmp1b2, Ptp4a2, Erp29, Hspb8, Isoc2a, Mif4gd, Cdin1, Psen2,
Abcg1, Fgd4, Ciapin1, Cmtr2, Gtpbp8, Urah, Vamp3, Mapre1, Mcat, Muc2, Itch, Sema4d, Pigq, AU021092, Zfp276, Slc25a22, Atxn2, Ist1, Bet1, Ccdc25, Pptc7, Alas1, Ints3, Cdk4, Nhp2,
Chml, Ctdp1, Sulf2, Map3k4, Apip, Taok1, Spns1, Slc10a1, Fezf2, Ahnak, Gimap4, Shroom3, Parg, Chek1, Sec14l4, Ahcyl2, Rae1, Ccdc85b, Mdga2, Atp2b1, Srebf2, Mpi, Slc6a13, Bub3, Smad5,
F9, Ajuba, Pxdn, Gphn, Stbd1, Nabp1, Dnajc10, Tial1, Hectd2, Runx2, Nme1-nme2, Adi1, Usf3, Rab10, Ndufv2, Dera, Lck, Ostm1, Pced1b, Mcm7, Psmb8, Def6, Smarcd2, Polr1has, 2700049A03Rik,
Epn1, Cblb, Farp2, Dtx4, Dhfr, Flcn, Pars2, Ablim1, Sh2b3, Lss, Coro2b, Vcpip1, Lrp12, Nit1, Npat, Ubr3, Larp1, Sox5, Atf2, Cln5, Ank2, Ttc14, Sesn1, BC005537, Ginm1,
Eif3f, Dgke, Lig1, Ca10, Arvcf, Kctd2, Parp16, Krcc1, Mtmr10, Usp3, Rragd, Ccng2, Mex3a, Abhd12, Shisa6, Tacc3, Plvap, Ivd, Acp6, Fundc2, Taok3, Hat1, Nell2, Cibar1, Bhmt1b,
Utp25, Tpd52l2, Cad, Cstf1, Zfp729a, Otc, Atg4c, Zfp513, Nckipsd, Nufip2, Ttc9c, Xylt1, Mdh2, Vamp1, Rab2b, D5Ertd579e, Fbxw11, B3gat3, Vps4a, Dlgap5, Egr3, Nek1, Vps37a, Fgd6, Slc30a9,
Tubg1, Ccdc82, Hmox1, Cmtr1, Fyco1, Atp6v0a2, S2bpcox16, Mcm2, Palmd, Rptor, Zbed6, Gprin3, B4galt1, Maip1, Zfp729b, Fzd7, Atrn, Fads3, Kdm6b, Hpd, Epb41, Impa1, Cyld, Themis, Rab24,
Dhrs13, Pkib, Tagln3, Eef1e1, Slc30a1, Prob1, Stx7, Dmd, Cd81, Tbl1xr1, Slc26a6, Mettl25, Get3, Kti12, App, Mob4, Cox17, Ankmy2, Sub1, Cebpg, Braf, Oxct1, Mcf2l, Dgcr8, Septin1,
Ssx2ip, Bpnt2, Cldn12, Cnot10, Rbm28, Copa, Sbf2, Rab7b, Naif1, Crk, Tyro3, Zbtb37, Naa30, Polq, Etfdh, Timd2, Penk, Srsf1, Dock3, Grk2, Slain2, Vbp1, Ypel4, Clstn1, Spaca6,
Hc, Anxa4, Ezr, Spata13, Zfp597, Wasl, Dhdh, Arhgef3, Vim, Rab39a, Twf2, Mis18a, Cnnm3, Exoc1, Tapbpl, 6430571L13Rik, Rps6ka1, Asah1, Nup188, Bdh1, Comt, Ldah, Mthfd1, Vkorc1l1, Smug1,
Maea, Socs4, Tcf7l1, Dmac2l, Azin1, Pde4b, Aco2, Ano8, A1cf, Prmt5, Glyctk, Tnc, Stag3, Poldip3, Hcls1, Treml4, Dglucy, Cdc16, Cox5b, Rfxap, Abhd3, Ube2w, Rasgrp1, Uroc1, Mterf1a,
Ccdc127, Col15a1, C1s1, Tmem106a, Ak4, Runx1, Parp12, Sec62, Fbxl17, Pspc1, Prdm15, Trim68, Usp10, Itgal, Haus3, Ppm1k, Bmpr2, Cd28, Tgm2, Apoc3, Samm50, Orc2, Clasp2, Cacna2d3, Trmt10a,
Rps6kc1, Dnajc13, Rab11fip4, Mthfr, Mecp2, Ncapg, Hyls1, Pdik1l, Cyp2d26, Neu3, Aven, Vcan, Met, Rab40c, Tjp1, Myof, Ivns1abp, Adcyap1r1, Rp2, Sorl1, Clasp1, Adgrf5, Gon4l, Oxsr1, Eif3d,
S100a4, Tle3, Gcat, Slc38a2, Ltbp4, Kansl3, Rdh5, Sepsecs, Jade3, Edem1, Ccdc117, Rbsn, Gga3, Zmiz2, Slc23a2, Cideb, Btrc, Acaa2, 0610030E20Rik, Vmac, Aifm1, Tshz2, Hdac3, Kmt5a, Psmc1,
Syne1, Pstpip2, Wwc1, Sec14l2, Rbms1, Ptprj, Qki, Atp2a3, Plpp2, Mettl27, Mrm1, Btbd19, 2610021A01Rik, Gna13, Myb, Naprt, Stx6, Abcc1, Drg1, Axl, Ndufv3, Atp8a2, Hic1, Gng2, Magohb,
Kdelr1, Chst14, Zfp952, Azgp1, Apom, Rell1, Cdk6, Hgfac, Uhmk1, Akap11, Angptl6, Ypel5, Pon3, Cdt1, Fbxl14, Sh3bgrl, Arhgap42, Fsbp, Dyrk1a, Itgb5, Tra2a, Ripor2, Hic2, Lrfn5, Slc41a2,
Ptpa, Fbxo22, Eme1, Rrn3, Eif4g3, Ubap2, Phc2, Naa38, Nfxl1, Pstk, Usp28, Dhrs9, Rbfox2, Tspan14, Msl2, Tcp1, Grm3, Ggact, Cd74, Slc61a1, Bcan, Inpp5f, Hnf1a, Egr2, Acadm,
Vti1b, Keg1, Jag1, Sipa1, Rgs3, Ccr5, Man2c1, Isyna1, Kbtbd2, Ino80e, Casp2, Elf4, Stra6l, Ms4a6d, Tnfrsf4, Frmd4b, Spry1, Kif2a, Srrt, Cbll1, Col5a1, Tyk2, Zswim5, Pde12, Cnot6l,
Bcap29, Tspan3, Atp5f1d, Trmt5, Arap2, Cers4, N4bp1, Ralgapb, Dck, Pes1, Tusc2, Por, Lax1, Prkca, Matr3, Ccnt1, Golt1b, Cbx2, Eri3, Cd37, Zkscan2, Sec61a1, Gtf3c3, Shcbp1, Il13,
Usp48, Sema4c, Pdk1, Arhgef39, Mettl6, Aco1, Traf1, Fem1b, Mark2, Prnp, Actr6, Dennd1a, Mtf1, Gtf3c2, Dcph1, Nrxn1, Hp1bp3, Zdhhc12, Shank1, Ndufa6, Il1rn, Dync1li2, Arl6ip6, Arb2a, Hmbox1,
Xpo5, Kansl1, Coq3, Mpv17, Erbb3, Cenpv, Pafah1b3, Adam1a, Rnf41, Afg3l1, Cystm1, Mtx2, Nckap1l, Ncam2, Rtraf, Cldn10, Commd2, Clk2, Tomm70a, Itga4, C1qbp, Cenpw, Phactr1, Tbc1d16, Khdrbs1,
Actn1, Zfyve21, Apol7a, Scamp3, Xkr9, Zfp319, Rusc2, Frrs1, Wipf1, Cyp2u1, Endod1, Krt7, Gpd2, Txndc5, Ehhadh, Ppard, Rhbdf2, Stam, Max, Glb1, Ldlr, Mlh1, Zscan29, Gimap7, Smpd2,
Abcd1, Reep4, Arf2, Gys1, Foxq1, Rnf185, Csrp1, Nxpe3, Maml1, Cyp7a1, Zbp1, Scamp1, Apaf1, Ppp1r37, Psmb2, Bckdha, Yipf4, Zfp560, Sel1l3, Xylt2, Nat8f4, Cdkn1a, Aaas, Zfr, Rffl,
Ephx2, Tmem82, Edn1, Tm7sf2, Ms4a14, Zfp318, Mak16, Fbxo7, Col1a2, Baz1b, Ankrd37, Serinc5, Dgcr2, Mycbp2, Ubtd2, Spc24, Usp1, Efna1, Eif5, Prkar1a, Prkag1, Tbc1d24, Rpl8, Prcc, Prkag2,
Tmem181a, Hivep1, Fasl, Tcta, Ptpn2, Pdxk, Cyp2f2, Sv2c, Usp33, Gpr63, Rsbn1, Psmd14, Cth, Ucp2, Uchl1, Mtch2, Shld2, Dntt, Dennd2c, 4930523C07Rik, Invs, Celf2, Vps35, Uqcc4, Cd4,
Ash1l, Gde1, Dcun1d3, Hira, Steap2, Wnk3, Mthfsl, Glrx5, Cd300lb, Sdr42e1, Tecpr1, Exoc6b, Trim32, Ptafr, Zfhx2, Atp5pb, Ythdf1, Adamts6, Strada, Tmpo, Zfp760, Me2, Trip11, Taf6, Zfp831,
Rbm3, Tmx3, Dnajb9, Sfxn5, Clec16a, Chd3, Pdk2, Anks1, Smim33, Bcl9l, Acap2, Slc37a4, Traf3, Gemin7, Actr3, Ap5m1, Api5, Ephx1, Slc35f6, Gucy2e, Prpf4b, Tti2, Rgs5, Tmod2, Sigmar1,
Slc10a6, Mobp, Ptprb, Fchsd2, Erf, Nid1, Dbt, Calm3, Ostc, Dusp3, Nsmaf, Nub1, Slc25a45, Kpna6, Aadat, Acacb, Setbp1, Dnmt3b, Ncoa7, Cd164, Cyp2r1, Clip3, Ttc23, Senp1, Slc38a3,
Ankfy1, Rab29, Sertad1, Lnpep, D430041D05Rik, Smarcad1, Foxm1, C2cd2l, Akr1c6, Sv2b, Tmem14c, Fndc1, Thop1, Stag1, Dab2, Ntn1, Zmynd11, Kif21b, Klhl6, Sik2, Xpo6, Vsnl1, Irf1, Sf1, Cd47,
Dpysl3, Setd2, Nsd2, Pxmp2, Mex3c, Pex5, Kdm2a, Lrrcc1, Rfx5, Ptger4, Lmo4, Pank3, Chmp7, E130308A19Rik, Strip1, Lims2, Ahi1, Gstm7, Kcnh1, Slc35a3, Cd200r1, Agxt2, Sfmbt1, Abcf1, Gltp,
Rxra, Ddah1, Camsap2, Sh3bp2, Cggbp1, Zfyve16, Gstm5, Sparcl1, Zbtb25, Swsap1, Rabgap1l, Ech1, Nasp, Rfc4, Dnajc25, Hook2, Pskh1, Mycbp, Pbx3, Capza2, Nusap1, Hnrnpd, Pou3f3, Tcf7l2, Gpr85,
Lrrn3, Itgb8, Maml2, Eaf1, Swt1, Pde4dip, Nf1, Smurf2, Rrm2, Calm1, B3galt2, Eif4a1, Cpsf7, Socs6, Nr4a3, Dmxl2, Fetub, Efnb1, Parp1, Arih1, Prpf3, Gxylt1, Gpr22, Fryl, Paqr4,
Acsl4, Slc7a10, Tmprss2, Psmc5, Aim2, Tbc1d10c, Trps1, Pals2, Art4, Rab1a, Pik3cg, Imp3, Cnot2, Npas4, Abcb10, Nup98, Rslcan18, Ddx3y, Cd247, Hip1, Ezh2, Gcnt4, Hmmr, Papola, Kcnip2,
Oplah, Gtf3c4, Itih2, Rasa4, Malt1, Prtg, Ubac1, St7l, Ntrk3, Aqr, Urm1, Mars2, Ago2, Fignl2, Tspyl1, Nhlrc3, Lmna, Mcm6, Gorab, Rbbp6, Plce1, Ipo11, Tspan17, Apbb2, Cyth3,
Gpld1, Cnst, Sppl2a, Etv6, Ddost, Angptl3, Rhot1, Orm2, Ube2j1, Stx8, Tmem263, Ganab, Pi4ka, Add2, Entpd5, Mfsd2a, Heatr5a, Cyth2, Zfp667, Alg10, Cenpx, Prdx6, Nr4a2, Zer1, 6430548M08Rik,
Plekha2, Bcl2l2, Ccdc88b, Eif2ak3, Ppp3cc, Greb1l, Rufy1, Tat, Psmc2, Riok3, Clec4a1, Gypc, Idh1, Trp53rkb, Primpol, Cit, Pakap, H2-DMa, Csde1, Tax1bp1, Irf2, Unk, Phldb2, St3gal4, Usp38,
Ddx20, Thbd, Sptbn2, Slc12a9, Dffb, Fto, Orc6, Secisbp2, Nup107, Akt1s1, Ntrk2, Atp6v0b, Atrx, Herc4, Rassf3, Hdhd2, Eif5b, Zfp715, Enkur, Adrb2, Cep162, Usp45, Thrap3, 6030458C11Rik, Gfpt1,
Map9, Rcbtb2, Trabd, Nlrc5, Nrdc, Mars1, Ap1b1, Lnpk, Atp2b4, N4bp2l1, Dclre1b, Mms19, Cldn1, Naa12, Prelid2, Ypel3, Cacna1c, Casp8ap2, Fbxw17, Stau1, Daxx, Fmo4, Osbpl11, Mmp14, Foxk1,
Zbed3, 2310022B05Rik, Slc20a1, Smap1, Bmp2k, Rbm38, Ldb1, Abtb1, Rela, Srsf6, mt-Nd1, Cdk8, Hexim1, Nacc1, Trim35, Scfd2, Hif1a, Wdr1, Shank3, Mrps16, Anxa1, Tbpl1, Lcat, Kctd20, Cux1,
Map2, Wapl, Flii, Baz1a, Diaph3, Dnm1l, Taf8, Cbx5, Cd44, Gm49339, Foxp2, Galnt3, Pard3, Cdk18, Apoc1, Edf1, Slc17a6, Polr1a, Serpinf1, Map3k13, Katnbl1, Il4ra, Ttc39a, Cxcr4, Ppp1r15a,
Clcn5, Nceh1, Dr1, Ppargc1b, Akap13, Dnmt1, Nlrp3, Tmtc2, Dip2b, Rnpepl1, Sall2, Cd53, D17H6S53E, Ccdc126, Cxadr, Sp4, Acss1, Ints5, Dcc, Stat5a, Isoc2b, Cyp46a1, Nr4a1, Zfp763, Htr2c,
Rbl1, Slc6a17, Fhl3, Sh3rf1, St8sia1, Tmem129, Zmat3, Slc66a2, Meis3, Socs3, Xpnpep3, Eloa, Plekhm1, Zfp26, Pigc, AI987944, Zzef1, Apob, Bcar3, Rint1, Plxnd1, Elmod2, Cdk12, Tbc1d7, Serinc3,
Sft2d3, Adora2b, Klf10, Adora2a, Cwf19l2, Chdh, G2e3, Fhip1a, Chsy1, Eif2a, Imp4, Rwdd4a, Vldlr, Lrp6, Clcn7, Capn2, Evi2, Taf7, Il2, Btbd9, Adam15, Phf8, Ccr8, Clu, Xrn2,
Jmjd8, Tent2, Erlec1, Pcmt1, Afdn, Amfr, U2surp, Rab11a, Cntn2, Uvrag, Tmem38b, Zfp292, Vipr1, Rbm10, Zfp148, Jmy, Mis18bp1, Cpox, Lsr, Msr1, Dipk2a, Slc46a1, Ubqln1, Med10, Dhx57,
Tnfaip1, Fastkd3, Ccdc71l, Pwp1, Glipr1, Irf8, Fgf2, Atg4d, Fam174a, Mettl21a, F2r, Fus, Hpn, Etnk1, Entpd8, Tmem167, Rap2c, Cnnm2, Soat1, Eno3, Smg5, Kctd10, Slc11a2, Add1, Akr1b10,
Glipr2, Plek, Ube4a, Tnk2, Pcsk4, Ap2a1, Lgals9, Fam199x, Nkiras2, Plcg2, Med8, Lpxn, Haspin, Rtn4, Phf5a, Orai1, Il10rb, Zfp641, Rrp1, Tnfsf9, Ikzf1, Fsaf1, Fat3, Phc3, Bahcc1,
Naa20, Anks4b, Zfp599, Hipk1, Celf3, Atf1, Zzz3, Peak1, Plcb1, Uimc1, Fastkd2, Cnot4, Cybb, Lemd3, Cep20, Carmil2, Thy1, Cpsf6, Ssr4, Dab1, Fam120b, Adcy6, Eef1a1, Ncam1, Ikbkg,
Klhl11, Bacc1, Zfp712, Fam117b, Plk3, Tmem168, Epdr1, Cpn2, H3c11, Gnal, Tmem258, Snx12, Plaa, Reln, Xbp1, Wdr73, Abhd17c, Steap3, Pnpla6, Mtrex, Edem2, Aplp2, Clec2d, Ifih1, Cd27,
Bcl11a, Cert1, Kctd9, Zfp142, Zfp277, Brd10, Depp1, Pmpca, Hcst, Smarca2, Sdc1, Frmd8, Kctd16, Chrm3, Zfp106, Anapc5, Mdh1, Coq8b, Kdm5d, Cmtm7, Vps8, Arsg, Cdan1, Igsf5, Synj2,
Ppwd1, Ticrr, Adap2, Fam13b, Naca, Dicer1, Raet1e, Icam1, Rpl31, Mypop, Klf3, Qrich1, Zmym2, Pias2, Zfp322a, Zfp62, Ccnd1, Atp8b4, Akirin1, Rpap1, Ptpn11, Tmed5, Epb41l1, Gnptab, Pdp2,
4930503L19Rik, Prdm4, Kyat1, Smchd1, Aste1, Acad9, Dcaf7, Zbtb20, Ncbp1, Asap1, Srek1ip1, Tbrg4, Zfp644, Alas2, Tm9sf3, Fn1, Marveld2, Zfp280b, Ankrd49, Neurod1, Slc8b1, Gm45713, Hook1, Szt2, Tex2,
Mef2a, Epg5, Got1, Acvr1, Padi2, Hsd3b7, Btaf1, Tlcd3a, Ptpn23, Peg3, B3galnt1, Mrps7, Spata2l, Herc1, Egln1, C2cd3, Smarca4, Slc25a1, Atg12, Zim1, Furin, Carm1, Rnf25, Zfp809, Apbb3,
Cops2, Naa60, Arhgdia, Ppp3cb, Nsun3, Cp, Tor4a, Pip5k1c, Togaram1, Rps6ka5, Mxd4, Ccnd3, Spns2, Zfp626, Pdhx, Esyt2, Prpf39, Maneal, Uchl5, Kctd1, Skic3, Osbpl2, Pard6b, Pex3, Tspan31,
Hif3a, Cfap97, Aurkb, Susd6, Spcs3, Arrb1, Enpp1, Fam78a, Arl8b, Nefm, Prrg1, Itgb3, Slc22a23, Ptprk, Map3k9, Psmd8, Rorc, Pex5l, Pnpo, Clp1, Tbc1d8b, Mbd6, Cd80, Ndufaf7, Mrps2,
Cdk5rap1, Dnm2, Mms22l, Pigt, Snx29, Psd3, Prr36, Usp14, Khdrbs3, Abcg8, Slc16a6, Gdap2, Tfg, Sil1, Card6, Mrpl19, Cops6, Srd5a1, Sf3a1, Kri1, Sucla2, Slc16a10, Ybx3, Sirpa, Ercc6,
Emc4, Sptssa, Ndst3, Slc16a2, Lcorl, Bcl7a, Atic, Ik, Grsf1, Nop2, Klhdc3, Pitpnb, Nhsl2, Narf, Prim2, Lrrc14, Wfs1, Phf3, Zfp618, Ube2q2, Stat5b, Card11, Cdh8, Tbc1d14, Cbl,
Dpp9, Sec24d, Ythdf2, Rreb1, Cox4i1, Tlnrd1, Slamf6, Mtif3, Slx9, Heca, Snx17, Cyb5b, Stx17, Klhdc10, Zfp367, Hspa9, Lrrc4c, Mal2, Slc38a1, Col4a2, Mrgbp, Fgg, Rgs12, Idh3g, Prr5,
Col4a1, C1galt1, Stt3a, Gatm, Kif23, Prdm2, Prrc2c, Dcp1b, Tmem94, Gm37240, Notch2, Trim41, Arhgap31, Gps2, Slc39a9, Rnf146, Pgk1, Mfap3, Rcl1, Tank, Gja1, Crtap, Myo1e, Acsl3, Tspyl2,
Ptpra, Ap5z1, Cul5, Mbnl1, Lap3, Eva1b, Gpnmb, Sbf1, Plbd1, Exd2, Sanbr, Lman1, Bace2, Mlxip, Ccne2, Ypel2, Washc2, Dnajc5, Aak1, Dnajc27, Ssh1, Atp1a2, Arid3b, Mug1, Wsb1,
Atcay, Gamt, Dalrd3, Usp34, Ap5b1, P2ry10b, Sra1, Slc6a9, Morf4l2, Adh1, Foxo3, Rexo4, Sun2, Pacs2, Rapgef2, Galm, Zbtb38, Znrf3, Zfp202, Snupn, Kif20b, Diablo, Cep170, Colec12, Arhgap1,
Rpl7, Hal, Pask, Arrdc1, Osm, Map4, Rnf19a, Pde2a, Atg16l1, Coq10b, C030006K11Rik, Adamts1, Tkfc, Stk11, Alkbh7, Rgmb, Pdcd1, Ubash3b, Zranb2, Zfp608, Tjap1, Smap2, Itih4, Myorg, Scamp2,
Inpp5b, Hyal2, Tap1, Ndufa11, Osbpl8, Pllp, Copz1, Lipt2, Cstf2, Sat1, Cdk5r1, Nsun6, Ptpn7, Creb3, Plekho2, Rprd1b, Rbak, Nr2c2, Vps35l, Lgmn, Coa5, Hdac7, Rev3l, Rnf19b, Klf7
